Organism: Xenopus laevis
Source: Alliance of Genome Resources disease annotations
Evidence codes: IEA electronic annotation

Associated genes (2):
- rnf170.L (ring finger protein 170 L homeolog): implicated via orthology, IEA based on RNF170 (Hsa)
- rnf170.S (ring finger protein 170 S homeolog): implicated via orthology, IEA based on RNF170 (Hsa)

Disease: autosomal dominant sensory ataxia 1
A hereditary ataxia characterized by gait difficulty and instability especially in dark conditions resulting from sensory loss in the extremities and without cerebellar involvement that has material basis in heterozygous mutations in the RNF170 gene on chromosome 8.
Identifier: DOID:0111170
Synonyms: ADSA; SNAX1
Parent terms: is a autosomal dominant disease; is a hereditary ataxia
